Organism: Xenopus laevis
Source: Gene Ontology annotations
Aspect: biological process
Evidence codes: IEA electronic annotation

Genes annotated directly (1):
- nr1h4.L (nuclear receptor subfamily 1 group H member 4 L homeolog): acts upstream of or within, IEA

GO term: cellular response to bile acid
Any process that results in a change in state or activity of a cell (in terms of movement, secretion, enzyme production, gene expression, etc.) as a result of a bile acid stimulus.
Identifier: GO:1903413
Parent terms: is a cellular response to lipid; is a cellular response to oxygen-containing compound; is a response to bile acid
